Phenotype: abnormal multifidus muscle morphology
Species: Mus musculus
Database: Mouse Genome Informatics, Mammalian Phenotype annotations of single-gene genotypes
Description: any structural anomaly in the small, triangular muscular and tendinous bundles located on either side of the spinal column that fill the groove between the transverse and spinous processes of the vertebrae
Identifier: MP:0021138
Synonyms: abnormal multifidus morphology
Parent terms: is a abnormal skeletal muscle morphology

Genes whose perturbation gives this phenotype (2):
- Dll3 (delta like canonical Notch ligand 3): Dll3<pu>/Dll3<pu> PMID:22095884; Dll3<tm1Rbe>/Dll3<tm1Rbe> PMID:22095884
- Lfng (LFNG O-fucosylpeptide 3-beta-N-acetylglucosaminyltransferase): Lfng<tm1Rjo>/Lfng<tm1Rjo> PMID:22095884
